Organism: Homo sapiens
Source: Enrichr library Virus-Host PPI P-HIPSTer 2020
Set type: human proteins that interact, or are predicted to interact, with a virus or viral protein
Resource: http://phipster.org/

Genes (15):
APP, CDK2, CUL1, CUL3, FN1, GRB2, HBM, ING2, SESN1, SNX6, STAT3, SUMO2, TP53, UBC, YWHAZ

Set: Human rhinovirus A8 3D
